increased Peyer's patch number
Mus musculus, Mouse Genome Informatics, Mammalian Phenotype annotations of single-gene genotypes

greater number of the protruding lymphoid tissue located on the mucosa of the small intestine that is composed of densely packed B cell follicles

Identifier: MP:0008132
Synonyms: increased number of Peyer's patches
Parent terms: is a abnormal Peyer's patch number

Genes whose perturbation gives this phenotype (1):
- Nod2 (nucleotide-binding oligomerization domain containing 2): Nod2<tm1Jhgt>/Nod2<tm1Jhgt> PMID:17565376
